peptidyl-tyrosine autophosphorylation
Homo sapiens, Harmonizome dataset GO Biological Process Annotations 2023

The phosphorylation by a protein of one or more of its own tyrosine amino acid residues, or a tyrosine residue on an identical protein. (Gene Ontology, GO_0038083)

Link: http://amigo.geneontology.org/amigo/term/GO_0038083
Set type: biological process
Association: gene-biological process associations from curated gene annotations
Measurement: association by literature curation

Genes (14):
ABL1, ALK, DDR1, DYRK1A, EGFR, IGF1R, KDR, LCK, LMTK1, LTK, MAPK3, NTRK1, PTK2B, SRMS
